stem cell proliferation
Drosophila melanogaster, Gene Ontology annotations

The multiplication or reproduction of stem cells, resulting in the expansion of a stem cell population. A stem cell is a cell that retains the ability to divide and proliferate throughout life to provide progenitor cells that can differentiate into specialized cells.

Identifier: GO:0072089
Parent terms: is a cell population proliferation
Aspect: biological process
Evidence codes: IDA direct assay; IMP mutant phenotype

Genes annotated directly (9):
- yki (yorkie): involved in, IDA PMID:21078993
- Smn (survival motor neuron): involved in, IMP (occurs in neuroblast (sensu Vertebrata); occurs in larval stage; occurs in male germ line stem cell) PMID:21490958
- scrib (scribble): involved in, IMP PMID:20432470
- sav (salvador): involved in, IMP PMID:20432470
- Sox21a (Sox21a): involved in, IMP PMID:26565904
- hpo (hippo): involved in, IDA PMID:21078993
- Ras85D (Ras oncogene at 85D): involved in, IMP PMID:20432470
- wts (warts): involved in, IDA PMID:21078993
- sd (scalloped): involved in, IDA PMID:21078993
